Blood-platelet
Homo sapiens, Enrichr library Tabula Sapiens

Set type: marker genes of a cell type
Resource: https://tabula-sapiens-portal.ds.czbiohub.org/

Genes (100):
- ACRBP (acrosin binding protein)
- ACTG1 (actin gamma 1)
- ARHGDIB (Rho GDP dissociation inhibitor beta)
- B2M (beta-2-microglobulin)
- CALM3 (calmodulin 3)
- CAVIN2 (caveolae associated protein 2)
- CLU (clusterin)
- CMTM5 (CKLF like MARVEL transmembrane domain containing 5)
- EEF1A1 (eukaryotic translation elongation factor 1 alpha 1)
- EIF1 (eukaryotic translation initiation factor 1)
- F13A1 (coagulation factor XIII A chain)
- FTH1 (ferritin heavy chain 1)
- FTL (ferritin light chain)
- GAPDH (glyceraldehyde-3-phosphate dehydrogenase)
- GNAS (GNAS complex locus)
- GNG11 (G protein subunit gamma 11)
- GP9 (glycoprotein IX platelet)
- GPX1 (glutathione peroxidase 1)
- GPX4 (glutathione peroxidase 4)
- H2AC6 (H2A clustered histone 6)
- H3-3A (H3.3 histone A)
- HLA-A (major histocompatibility complex, class I, A)
- HLA-B (major histocompatibility complex, class I, B)
- HLA-E (major histocompatibility complex, class I, E)
- HMGB1 (high mobility group box 1)
- ITGA2B (integrin subunit alpha 2b)
- ITM2B (integral membrane protein 2B)
- KIF2A (kinesin family member 2A)
- LIMS1 (LIM zinc finger domain containing 1)
- MT-ATP6 (mitochondrially encoded ATP synthase 6)
- MT-CO1 (mitochondrially encoded cytochrome c oxidase I)
- MT-CO2 (mitochondrially encoded cytochrome c oxidase II)
- MT-CO3 (mitochondrially encoded cytochrome c oxidase III)
- MT-CYB (mitochondrially encoded cytochrome b)
- MT-ND1 (mitochondrially encoded NADH dehydrogenase 1)
- MT-ND2 (mitochondrially encoded NADH dehydrogenase 2)
- MT-ND3 (mitochondrially encoded NADH dehydrogenase 3)
- MT-ND4 (mitochondrially encoded NADH dehydrogenase 4)
- MYL12A (myosin light chain 12A)
- MYL6 (myosin light chain 6)
- MYL9 (myosin light chain 9)
- NAP1L1 (nucleosome assembly protein 1 like 1)
- NRGN (neurogranin)
- OAZ1 (ornithine decarboxylase antizyme 1)
- OST4 (oligosaccharyltransferase complex subunit 4, non-catalytic)
- PF4 (platelet factor 4)
- PFN1 (profilin 1)
- PLEK (pleckstrin)
- PPBP (pro-platelet basic protein)
- PPDPF (pancreatic progenitor cell differentiation and proliferation factor)
- PRKAR2B (protein kinase cAMP-dependent type II regulatory subunit beta)
- PTCRA (pre T cell antigen receptor alpha)
- PTMA (prothymosin alpha)
- RAP1B (RAP1B, member of RAS oncogene family)
- RGS10 (regulator of G protein signaling 10)
- RGS18 (regulator of G protein signaling 18)
- RPL12 (ribosomal protein L12)
- RPL15 (ribosomal protein L15)
- RPL18A (ribosomal protein L18a)
- RPL19 (ribosomal protein L19)
- RPL28 (ribosomal protein L28)
- RPL32 (ribosomal protein L32)
- RPL37 (ribosomal protein L37)
- RPL37A (ribosomal protein L37a)
- RPL41 (ribosomal protein L41)
- RPL7A (ribosomal protein L7a)
- RPLP0 (ribosomal protein lateral stalk subunit P0)
- RPLP1 (ribosomal protein lateral stalk subunit P1)
- RPS15 (ribosomal protein S15)
- RPS15A (ribosomal protein S15a)
- RPS18 (ribosomal protein S18)
- RPS19 (ribosomal protein S19)
- RPS2 (ribosomal protein S2)
- RPS23 (ribosomal protein S23)
- RPS24 (ribosomal protein S24)
- RPS27 (ribosomal protein S27)
- RPS27A (ribosomal protein S27a)
- RPS28 (ribosomal protein S28)
- RPS3 (ribosomal protein S3)
- RPS3A (ribosomal protein S3A)
- RPS4X (ribosomal protein S4 X-linked)
- RPS6 (ribosomal protein S6)
- RPS8 (ribosomal protein S8)
- RUFY1 (RUN and FYVE domain containing 1)
- S100A8 (S100 calcium binding protein A8)
- S100A9 (S100 calcium binding protein A9)
- SERF2 (small EDRK-rich factor 2)
- SH3BGRL3 (SH3 domain binding glutamate rich protein like 3)
- TAGLN2 (transgelin 2)
- TIMP1 (TIMP metallopeptidase inhibitor 1)
- TLN1 (talin 1)
- TMSB4X (thymosin beta 4 X-linked)
- TPM3 (tropomyosin 3)
- TPM4 (tropomyosin 4)
- TPT1 (tumor protein, translationally-controlled 1)
- TREML1 (triggering receptor expressed on myeloid cells like 1)
- TSC22D1 (TSC22 domain family member 1)
- TUBA4A (tubulin alpha 4a)
- VCL (vinculin)
- YWHAH (tyrosine 3-monooxygenase/tryptophan 5-monooxygenase activation protein eta)
